leukodystrophy, hypomyelinating, 13
Homo sapiens, GenCC gene-disease validity submissions

Identifier: MONDO:0014813

Genes (1):
- HIKESHI (heat shock protein nuclear import factor hikeshi): definitive (autosomal recessive, ClinGen) PMID:26545878 PMID:28000699; strong (autosomal recessive, Labcorp Genetics (formerly Invitae)) PMID:26545878 PMID:28000699; strong (autosomal recessive, PanelApp Australia) PMID:26545878
